Organism: Homo sapiens
Source: Gene Ontology annotations
Aspect: cellular component
Evidence codes: IPI physical interaction

Genes annotated directly (2):
- LMAN1 (lectin, mannose binding 1): part of, IPI PMID:12717434
- MCFD2: part of, IPI PMID:12717434

Further genes annotated to more specific terms (3):
- ERGIC2 (ERGIC and golgi 2)
- ERGIC3 (ERGIC and golgi 3)
- LRP1

GO term: cargo receptor complex
Any protein complex that is part of a membrane and which functions as a cargo receptor.
Identifier: GO:0062137
Parent terms: is a membrane protein complex
Child terms with annotated genes: retrograde cargo receptor complex, Golgi to ER (2); low-density lipoprotein receptor complex (1)
